Relations of Homo sapiens RNF10 in MSigDB transcription factor motif sets, through Pathway Commons

RNF10 has its expression controlled by BACH2; EGR1; EGR2; EGR3; PAX4; ZBTB14.